# Abnormality Of The Skeletal System

Organism: Homo sapiens
Source: Harmonizome dataset DisGeNET Gene-Disease Associations
Set type: disease
Association: gene-disease associations curated from genetic association studies
Measurement: genetic association by data aggregation from genome-wide association and other genetic association studies

An abnormality of the skeletal system. (Human Phenotype Ontology, HP_0000924)

Genes (144):
ADA, ADAMTS17, ADAMTSL2, AFF3, AGXT, ALDH18A1, AMMECR1, AMPD1, ANKRD11, APC2, ARID1B, ARSD, ASH1L, ATR, AVPR2, B3GALT6, B3GLCT, BGLAP, BHLHA9, BMP2, BMP4, BMP5, BMPR1A, BRD4, CACNA1G,
CALR, CCDC8, CDC6, CERS3, CHD3, CHD4, CNMD, COL1A2, COL2A1, CREBBP, CTNNB1, CYFIP2, CYP26B1, DES, DLX6, DONSON, EFEMP2, EML1, EMX2, ETS2, EXT1, FBN1, FGF23, FGFR1, FGFR3,
FIG4, FLNB, FOXC1, FOXL2, FYB1, GATA6, GBA1, GDF3, GH1, GLB1, GLI2, GNAS, GNPTAB, GPC3, GUSB, HBB, HDAC4, HNRNPA2B1, HSPG2, IDUA, IFIH1, IFT43, IGF1, IGF2, IL6ST,
INTS1, IRX5, KAT6B, KCNIP4, KMT2D, KNSTRN, LGI2, LMNA, LMX1B, LONP1, LRPPRC, MAB21L2, MAGEL2, MATN1, MTOR, NAGLU, NELL1, NFATC2, NKX3-2, NOG, NOTCH3, NPPC, NR1D1, PCGF2, PHEX,
PIK3CA, POLR1C, POLR1D, PSIP1, PTCH1, PTH, PTH1R, PTHLH, PTPN11, RAD21, RBPJ, RECQL4, REN, RIGI, RINT1, RNF216, SALL4, SBDS, SF3B4, SH2B3, SHOX, SLCO1B1, SLCO1B3, SMAD3, SOX9,
SPAG17, SPECC1L, STAT3, SUZ12, TGFB2, THPO, THRA, TMCO1, TNC, TNFSF13, TP53, TRPS1, TYW1, WDR19, WDR35, WDR37, WWOX, ZMIZ1, ZNF292

Link: https://www.disgenet.org/browser/0/1/0/C4021790
